16484322-Table2
Homo sapiens, Harmonizome dataset GeneSigDB Published Gene Signatures

Study: PMID:16484322
Link: http://genesigdb.org/genesigdb/signaturedetail.jsp?signatureId=16484322-Table2
Set type: PubMedID
Association: gene-PubMedID associations by PubMedID of publication reporting gene signature
Measurement: association by data aggregation

Genes (15):
- CYP11A1 (cytochrome P450 family 11 subfamily A member 1)
- FDXR (ferredoxin reductase)
- GSTM1 (glutathione S-transferase mu 1)
- HMGCR (3-hydroxy-3-methylglutaryl-CoA reductase)
- HMOX1 (heme oxygenase 1)
- HSD3B1 (hydroxy-delta-5-steroid dehydrogenase, 3 beta- and steroid delta-isomerase 1)
- INHA (inhibin subunit alpha)
- LDLR (low density lipoprotein receptor)
- MC2R (melanocortin 2 receptor)
- NR5A1 (nuclear receptor subfamily 5 group A member 1)
- ODC1 (ornithine decarboxylase 1)
- PLAT (plasminogen activator, tissue type)
- POR (cytochrome p450 oxidoreductase)
- SCARB1 (scavenger receptor class B member 1)
- STAR (steroidogenic acute regulatory protein)
